Organism: Homo sapiens
Source: Harmonizome dataset HMDB Metabolites of Enzymes
Set type: metabolite
Association: protein-metabolite associations by manual literature curation
Measurement: association by literature curation

Genes (108):
AGK, AKAP13, ARAF, ARHGAP29, ARHGAP45, ARHGEF2, ARHGEF28, AWAT1, AWAT2, BRAF, CDC42BPA, CDC42BPB, CDC42BPG, CDIPT, CDS1, CDS2, CEL, CHPT1, CIT, DAGLA, DAGLB, DEF8, DGAT1, DGAT2, DGAT2L6,
DGKA, DGKB, DGKD, DGKE, DGKG, DGKH, DGKI, DGKK, DGKQ, GAL3ST1, GMIP, KSR1, KSR2, LIPC, LIPE, LIPF, LIPG, LPL, MOGAT1, MOGAT2, MOGAT3, MYO9B, PCYT1A, PGS1, PITPNM1,
PLCB1, PLCB2, PLCB3, PLCB4, PLCD1, PLCD3, PLCD4, PLCE1, PLCG1, PLCG2, PLCH1, PLCH2, PLCZ1, PLEKHM1, PLEKHM3, PLPP1, PLPP2, PLPP3, PNLIP, PNLIPRP1, PNLIPRP2, PNLIPRP3, PNPLA2, PNPLA3, PNPLA4,
PRKCA, PRKCB, PRKCD, PRKCE, PRKCG, PRKCH, PRKCI, PRKCQ, PRKCZ, PRKD1, PRKD2, PRKD3, RAF1, RAPGEF2, RASGRP1, RASGRP2, RASGRP4, RASSF1, ROCK1, ROCK2, SGMS1, SGMS2, SLC27A1, STAC3, TNS2,
TRPC3, TRPC6, TRPC7, UNC13A, UNC13B, UNC13C, VAV2, VAV3

Gene list: DG(24:1n9/0:0/20:4n3)
Link: http://www.hmdb.ca/metabolites/HMDB56278
